Organism: Arabidopsis thaliana
Source: Gene Ontology annotations
Aspect: molecular function
Evidence codes: IMP mutant phenotype

Genes annotated directly (3):
- FMO GS-OX1: enables, IMP PMID:17461789
- FMO GS-OX2: enables, IMP PMID:18799661
- FMO GS-OX3: enables, IMP PMID:18799661

GO term: 3-methylthiopropyl glucosinolate S-oxygenase activity
Catalysis of the reaction: 3-methylthiopropyl-glucosinolate = 3-methylsulfinylpropyl-glucosinolate.
Identifier: GO:0080102
Parent terms: is a oxidoreductase activity, acting on paired donors, with incorporation or reduction of molecular oxygen
